GO0009314 response to radiation
Rattus norvegicus, miEAA, miRWalk GO mature

microRNAs (28):
rno-let-7a-5p rno-let-7b rno-let-7b-5p rno-let-7c-5p rno-let-7d-3p rno-let-7i rno-let-7i-5p rno-miR-100-5p rno-miR-124-3p rno-miR-125a-5p rno-miR-129-5p rno-miR-132-3p rno-miR-138-5p rno-miR-185-5p rno-miR-18a-5p rno-miR-223-3p rno-miR-290 rno-miR-292-5p rno-miR-29b-3p rno-miR-30a-3p rno-miR-320-3p rno-miR-338-3p rno-miR-382-5p rno-miR-383-5p rno-miR-664-3p
rno-miR-92a-3p rno-miR-99a-5p rno-miR-99b-5p
